# duodenal gastrinoma

Organism: Homo sapiens
Source: Harmonizome dataset DISEASES Text-mining Gene-Disease Association Evidence Scores
Set type: disease
Association: gene-disease associations from automated text-mining of biomedical literature
Measurement: association by text-mining

Genes (9):
- MEN1 (menin 1)
- GAST (gastrin)
- SST (somatostatin)
- HMX1 (H6 family homeobox 1)
- SLC18A2 (solute carrier family 18 member A2)
- GRP (gastrin releasing peptide)
- PPY (pancreatic polypeptide)
- SHH (sonic hedgehog signaling molecule)
- CCK (cholecystokinin)
